GO term: isoprenoid catabolic process
Species: Mus musculus
Database: Gene Ontology annotations
Description: The chemical reactions and pathways resulting in the breakdown of an isoprenoid compound, isoprene (2-methylbuta-1,3-diene) or compounds containing or derived from linked isoprene (3-methyl-2-butenylene) residues.
Identifier: GO:0008300
Synonyms: isoprenoid breakdown; isoprenoid catabolism; isoprenoid degradation
Parent terms: is a isoprenoid metabolic process; is a lipid catabolic process
Child terms with annotated genes: polyprenol catabolic process (1); terpenoid catabolic process (6); terpene catabolic process (2)
Aspect: biological process
Evidence codes: TAS traceable author statement

Genes annotated directly (1):
- Amacr (alpha-methylacyl-CoA racemase): acts upstream of or within, TAS PMID:11060344

Further genes annotated to more specific terms (8):
Bco1, Bco2, Cyp26a1, Cyp26b1, Cyp26c1, Cyp2w1, Plpp6, Srd5a3
